hypotonic response
Mus musculus, Gene Ontology annotations

Any process that results in a change in state or activity of a cell or an organism (in terms of movement, secretion, enzyme production, gene expression, etc.) as a result of detection of, or exposure to, a hypotonic environment, i.e. an environment with a lower concentration of solutes than the organism or cell.

Identifier: GO:0006971
Synonyms: hypo-osmotic response
Parent terms: is a response to osmotic stress
Child terms with annotated genes: hypotonic salinity response (4); cellular hypotonic response (11)
Aspect: biological process
Evidence codes: IEA electronic annotation; ISO sequence orthology; ISS sequence or structural similarity

Genes annotated directly (3):
- Itga2 (integrin alpha 2): involved in, ISO; IEA
- Slc12a5 (solute carrier family 12, member 5): involved in, ISS; IEA; ISO
- Trpv4 (transient receptor potential cation channel, subfamily V, member 4): involved in, ISO; IEA

Further genes annotated to more specific terms (10):
Aqp5, Cab39, Clcn2, Fbp1, Mylk, Pck1, Slc12a6, Slc4a11, Stk39, Tspo
